Organism: Escherichia coli K-12
Source: Gene Ontology annotations
Aspect: molecular function
Evidence codes: IDA direct assay

Genes annotated directly (1):
- feaB: enables, IDA PMID:9043126

GO term: 4-hydroxyphenylacetaldehyde dehydrogenase (NAD+) activity
Catalysis of the reaction: (4-hydroxyphenyl)acetaldehyde + H2O + NAD+ = 4-hydroxyphenylacetate + 2 H+ + NADH.
Identifier: GO:0047106
Parent terms: is a aldehyde dehydrogenase (NAD+) activity
